Organism: Homo sapiens
Source: Harmonizome dataset DepMap CRISPR Gene Dependency
Set type: cell line
Association: gene-cell line associations by sensitivity of cell line to gene knockdown
Measurement: relative cell proliferation

Genes (519):
SCAPER, KCNN3, LAT, HMMR, FBXL5, FLG2, TTC5, LONRF3, IL6R, MAGEA6, OR5B12, C1orf87, VGLL3, RIPK2, FAM174A, CILK1, SPATA31A1, TFAP2D, CLEC4C, CRTC3, SPAG17, CARMIL3, S100A4, EPAS1, PIP4K2C,
HEXA, BHLHE23, SIPA1L3, GSG1L, KRT25, TRANK1, FEM1B, KLF4, NPR1, TIPE2, EPHA7, C22orf15, SACK1D, FOS, ID3, SMARCA2, HSD3B7, TAFA4, CIART, S100A1, VILL, CRNN, SPMIP8, GPNMB, FBXO7,
LURAP1, NYAP1, CTSH, NEFH, SEPTIN6, FAM151A, ADRA2C, SLC6A20, CRTC2, CDK5RAP2, HTR2A, MYL3, RBM6, BBOF1, SEPTIN5, LRRTM3, CA12, INKA2, GABPB2, GSTA4, ELOVL4, SLC1A7, ARHGEF35, SEZ6L2, LGALSL,
GOSR1, FBXO9, ACAD10, INO80E, DYNLT5, ZNF227, PPARA, HOXA9, S100A6, S100A3, COMP, RFX5, HAO2, VAT1L, OCA2, FMNL2, SLAMF8, GTF2IRD1, PMEPA1, SNX33, TBC1D25, DCTPP1, UBA7, DOK7, CCDC85A,
CALCR, WDPCP, ZNF135, IGFBP4, SV2A, MTMR3, ACSL6, GATA3, OR6C2, LCE6A, TAFA3, CACNA1S, SLC25A39, RPTN, IFNGR2, SH2B1, GRHL2, ADAMTSL4, OR7C2, TIE1, PRR14, OR10P1, PLXNA2, LTF, GLB1,
HLA-DQB2, TRIB1, TGM4, OR6C1, GRIK3, NWD1, ZNF394, TTC21A, PLPP3, NAALADL1, KNG1, ZNF843, KRT83, GTF2A1L, CTSK, LRRC55, DNAJC14, ICAM5, PPFIA1, OR2AG2, ZNF687, IQGAP2, ZG16, ATP2A1, VASH1,
ZNF621, PHKG2, GCM1, DNPH1, GYS1, FIMP1, S100A12, CES5A, PRKCH, VWA5A, IFNL2, IL25, MINDY1, CIMAP3, TRO, TMEM252, ABCC10, ABCC8, HPCAL4, KCNC4, OR8D1, SLC22A15, ZDHHC1, HTR1A, SMAP2,
RTL10, HIC2, PLCB3, DIRAS1, FMNL3, CD58, TIGD2, BCKDK, SLC6A17, PSMF1, DDX17, SLC18A1, SPRR3, RASEF, VCAN, NEO1, TFCP2L1, TMEM247, EVL, RNF217, MRAP, OSCP1, KLK15, SBSPON, CALCA,
TPPP3, KDM2B, ASPM, OR13A1, ASCC2, INTU, EPCIP, ZNF827, LHX1, ACSM6, FHIP1B, ZNF785, SMURF1, LOXL4, PCNT, NFIL3, CHRNB4, KIAA0930, LYRM9, PPTC7, NANOS2, MIP, TCHHL1, ATG4C, SLC35H1,
MYH15, CD5L, NPC1L1, ST7L, KCNN1, SGIP1, LRRN1, RING1, TRIR, ALX3, ZSWIM5, USP3, DCLK3, UNC79, APOBR, MEGF10, NUPR1, TRIM9, CARHSP1, SOCS3, OR6C76, NPAP1, TF, ADISSP, COL18A1,
OLFML2B, MIGA1, KXD1, DSP, ZNF653, EMX2, TPM4, PRAMEF4, RNF31, RBM5, LIMK1, XPNPEP3, NCR3LG1, HGFAC, ZNF648, CYB5R5, TOR1AIP2, SLC25A20, CNTNAP1, SLC49A4, SLC12A4, IFIT3, SMAGP, TRIM36, SMAD6,
BRPF3, MTTP, HYDIN, C1orf162, APEH, EFCAB7, FBXW8, ADAMTS19, AGPAT5, ENOX1, FOXP2, CYB561D1, PRSS50, ZP1, LCE3A, PFKFB4, CSPP1, LYSMD1, HMHB1, PPT1, MPST, NXF3, CCHCR1, GORASP1, RHAG,
MTMR11, CHTOP, LRRC15, CIMAP1C, HSD3B1, KIF27, RGS12, PCDH12, ZYG11B, SHC3, COLGALT2, MORN5, TLE3, TYRO3, ANKRD6, CNGA4, TNIK, LINGO1, GNAT2, VANGL2, FRZB, CFAP141, KRT19, CEP20, CIB2,
SPACDR, CNNM2, CACNA2D1, UBL7, CELF3, IL12A, CYP1A1, MPZL2, ZKSCAN1, FOXK1, SYT17, BBS1, FLG, FAM162B, FAM163A, GPR119, ATF6B, ZSWIM8, WASF3, FNDC7, LOC105375355, RABEP2, PPBP, KCTD11, DOCK3,
BSND, ABCB1, OTX1, VPS26C, KYNU, TMEM89, ABHD17A, SPATA20, CCND3, NOL3, SLC12A5, SYCP1, CSRP3, PTP4A1, GLO1, PRKACG, ATP9B, HK2, SIAH3, ATP5PO, PLSCR3, LIN28A, HLA-DQA2, ALDOC, PABPC1L,
DLEC1, NCALD, LRRC4B, MME, DGKH, HDAC6, ACOT11, YME1L1, DRC3, FGFR1OP2, ESM1, ADCK2, STRIP1, PML, SPATA13, ANKRD34B, OVGP1, TM6SF1, CSMD3, PDILT, ANGPTL1, TTC9, ABI3, DZIP1, HOXB1,
HMGCLL1, FOXJ3, ZNF507, ITGAX, SSTR1, KCNC3, ACOX2, EFHC1, ADGRE1, TRIM45, ZNF691, TBC1D1, ZNF638, IVD, SYT6, PTGDR, TET1, KIAA1671, CALM3, GUCD1, WASF1, TLN2, PCDHGC3, PHOSPHO1, HPSE,
DBNL, LMAN1, CRHBP, KLRB1, PIM1, SLC22A8, SPIN4, TSSK2, GALNT14, CCP110, SORT1, ACTR1B, GAA, TRAF2, SLC47A2, ABCD3, PITRM1, KPRP, FCRLA, KCNK15, HIF1AN, HAX1, GPR179, ADA2, PER3,
WNK4, TBC1D8, MIMS1, AFF4, CERS2, OR1J2, OR6T1, ANKLE1, NFE2L2, MUC4, USP21, SHC1, CCNO, SMIM7, GNAI2, COG6, ZNF148, AQP10, GBP6, KLK8, CEP97, UBL4B, CEP135, CNGA3, ZRANB1,
SULT1A2, TRIM72, TMEM236, EPHX4, TMEM229B, FOXM1, FUZ, JADE2, RASAL2, TMC8, DST, TRIM2, PFKP, KCNA10, CENPF, VPREB3, CST5, STK40, ZNF768, C1orf141, TGM2, PPP2R5B, ZBTB47, ACAN, MAST2,
FRK, KLHL35, HPS3, PRUNE1, SAP130, TFG, FGL2, MOK, FOXD3, MCIDAS, SBK1, UAP1, VTI1A, CSDE1, CARTPT, RBM33, PAPSS2, GPRC5B, MN1

Gene set: NCIH1568
Lung Adenocarcinoma cell line (Cancer Dependency Map)
Link: https://depmap.org/portal/cell_line/ACH-000869
